Organism: Homo sapiens
Source: Harmonizome dataset DisGeNET Gene-Disease Associations
Set type: disease
Association: gene-disease associations curated from genetic association studies
Measurement: genetic association by data aggregation from genome-wide association and other genetic association studies

Genes (8):
ALK CAMTA1 DCTN1 EWSR1 MYC SQSTM1 VCL WWTR1

Gene set: Cutaneous Fibrous Histiocytoma, Epithelioid Variant
Link: https://www.disgenet.org/browser/0/1/0/C1707544
